Organism: Homo sapiens
Source: Probes & Drugs

Targets (14):
- MAPK15 (mitogen-activated protein kinase 15): inhibitor
- ATM (ATM serine/threonine kinase): inhibitor; biochemical pActivity 6.59
- GSK3B (glycogen synthase kinase 3 beta): biochemical pActivity 6.72
- ADCK1 (aarF domain containing kinase 1): inhibitor; biochemical pActivity 5.94
- CDC42BPG (CDC42 binding protein kinase gamma): inhibitor; biochemical pActivity 5.7
- PRKAG2 (protein kinase AMP-activated non-catalytic subunit gamma 2): inhibitor; biochemical pActivity 5.75
- CDK2 (cyclin dependent kinase 2): biochemical pActivity 5.7
- HIPK2 (homeodomain interacting protein kinase 2): inhibitor
- CLK1 (CDC like kinase 1): inhibitor; biochemical pActivity 6.18
- CLK2 (CDC like kinase 2): inhibitor; biochemical pActivity 7.3
- PIK3CD (phosphatidylinositol-4,5-bisphosphate 3-kinase catalytic subunit delta): inhibitor; biochemical pActivity 6.66
- CDKL5 (cyclin dependent kinase like 5): inhibitor; biochemical pActivity 6.19
- HIPK3 (homeodomain interacting protein kinase 3): inhibitor
- CLK4 (CDC like kinase 4): inhibitor; biochemical pActivity 6.36

Compound: GW811761X
